dITP diphosphatase activity
Danio rerio, Gene Ontology annotations

Catalysis of the reaction: dITP + H2O = dIMP + H+ + diphosphate.

Identifier: GO:0035870
Synonyms: 2'-deoxyinosine-5'-triphosphate pyrophosphohydrolase activity; deoxyinosine triphosphate pyrophosphatase activity; dITP pyrophosphatase activity
Parent terms: is a nucleoside triphosphate diphosphatase activity
Aspect: molecular function
Evidence codes: IBA biological aspect of ancestor; IEA electronic annotation

Genes annotated directly (1):
- itpa (inosine triphosphatase (nucleoside triphosphate pyrophosphatase)): enables, IBA; IEA
